Rubella virus strain Therien: curated Gene Ontology annotations
Source: UniProt-GOA
Evidence codes: IPI physical interaction; ISS sequence or structural similarity

host cell Golgi membrane (cellular component, GO:0044178)
- P07566 (Structural polyprotein): located in, ISS

host cell cytoplasm (cellular component, GO:0030430)
- P13889 (Non-structural polyprotein p200): located in, ISS

host cell membrane (cellular component, GO:0033644)
- P13889: located in, ISS

host cell mitochondrion (cellular component, GO:0033650)
- P07566: located in, ISS

virion membrane (cellular component, GO:0055036)
- P07566: located in, ISS

5'-3' RNA polymerase activity (molecular function, GO:0034062)
- P13889: enables, ISS

ATP hydrolysis activity (molecular function, GO:0016887)
- P13889: enables, ISS

protein binding (molecular function, GO:0005515)
- P07566: enables, IPI with UniProtKB:Q07021 PMID:12034482; enables, IPI with UniProtKB:Q9MZE0 PMID:12034482

ribonucleoside triphosphate phosphatase activity (molecular function, GO:0017111)
- P13889: enables, ISS
